# Polymorphic catecholergic ventricular tachycardia

Organism: Homo sapiens
Source: Enrichr library Rare Diseases AutoRIF ARCHS4 Predictions
Set type: genes associated with a disease
Resource: https://amp.pharm.mssm.edu/geneshot/

Genes (200):
AC013461.1, ACO2, ACTA1, ACTN2, ADCY5, ADPRHL1, ADSS1, AGL, ALPK3, AMPD1, ANKRD1, ANKRD2, ANKRD23, APOBEC2, ART3, ASB10, ASB11, ASB15, ASB2, ATP2A1, ATP2A2, C10orf71, CA3, CACNA1S, CAND2,
CAP2, CASQ1, CASQ2, CAVIN4, CFL2, CH17-472G23.4, CKM, CKMT2, CLIC5, CMYA5, COQ8A, CORO6, COX6A2, CSRP3, CTNNA3, DCAF6, DES, DHRS7C, DUSP3, ENO3, FABP3, FBP2, FBXO40, FHL1, FHOD3,
FITM1, FXYD1, FYCO1, GOT1, GPD1L, HHATL, HJV, HRC, HSPB2-C11orf52, HSPB3, HSPB6, HSPB7, HSPB8, ITGA7, JPH2, KCNJ12, KIF13A, KIF1C, KLHL31, KLHL38, KLHL41, LAMA2, LDB3, LDHD, LMOD2,
LRRC14B, LRRC2, LRRC39, MAP4, MB, MFN2, MLIP, MYADML2, MYBPC1, MYBPC2, MYBPC3, MYF6, MYH2, MYH7, MYL1, MYL3, MYLK2, MYO18A, MYO18B, MYOM1, MYOM2, MYOM3, MYOT, MYOZ1, MYOZ2,
MYPN, MYZAP, NDUFS1, NEB, NEBL, NFE2L1, NMRK2, NPY6RP, NRAP, NT5C1A, OBSCN, OGDH, OPTN, PACSIN3, PDE4DIP, PDLIM3, PDLIM5, PEBP4, PERM1, PFKM, PGAM2, PGM1, PGM5, PKP2, PLN,
PLPP7, POPDC2, PPP1R12B, PPP1R3A, PPP1R3C, PRKACA, PROB1, PTP4A3, PYGM, RBM24, RHOQ, RP11-766F14.2, RPL3L, RPL7P3, RYR2, S100A1, SAMD4A, SCN4A, SCN5A, SEMA6C, SGCA, SGCG, SH3BGR, SH3RF2, SHISA4,
SLC25A4, SLC41A1, SLC4A3, SLN, SMCO1, SMPX, SMTNL1, SMTNL2, SMYD1, SNTA1, SORBS1, SPEG, SPHKAP, SRL, STAC3, STYXL2, SVIL, SYNM, SYNPO, SYNPO2L, SYPL2, TACC2, TCAP, TCEA3, TECRL,
TMEM38A, TMOD1, TMOD4, TNNC1, TNNC2, TNNI2, TNNI3, TNNT1, TNNT2, TNNT3, TNS1, TOM1L2, TPM2, TRDN, TRIM54, TRIM63, TTN, TXLNB, UBR3, UNC45B, USP13, WI2-1896O14.1, XIRP1, XIRP2, ZBTB47
